negative regulation of protein localization to cell cortex (GO:1904777)
Homo sapiens, miEAA, GO Annotations indirect mature

microRNAs (20):
- hsa-miR-221-3p
- hsa-miR-660-3p
- hsa-miR-5193
- hsa-miR-29a-3p
- hsa-miR-3649
- hsa-miR-1913
- hsa-miR-6791-3p
- hsa-miR-10a-5p
- hsa-miR-10b-5p
- hsa-miR-6829-3p
- hsa-miR-6849-3p
- hsa-miR-4758-3p
- hsa-miR-3144-5p
- hsa-miR-3189-5p
- hsa-miR-5699-5p
- hsa-miR-492
- hsa-miR-324-3p
- hsa-miR-486-5p
- hsa-miR-222-3p
- hsa-miR-504-5p
